Organism: Homo sapiens
Source: Harmonizome dataset GeneSigDB Published Gene Signatures
Set type: PubMedID
Association: gene-PubMedID associations by PubMedID of publication reporting gene signature
Measurement: association by data aggregation

Genes (71):
- SYK (spleen associated tyrosine kinase)
- NF1 (neurofibromin 1)
- SKP2 (S-phase kinase associated protein 2)
- TCAF1 (TRPM8 channel associated factor 1)
- BUB1 (BUB1 mitotic checkpoint serine/threonine kinase)
- CPSF6 (cleavage and polyadenylation specific factor 6)
- API5 (apoptosis inhibitor 5)
- HSPH1 (heat shock protein family H (Hsp110) member 1)
- BMPR1A (bone morphogenetic protein receptor type 1A)
- BRIP1 (BRCA1 interacting DNA helicase 1)
- KIF1B (kinesin family member 1B)
- PLSCR1 (phospholipid scramblase 1)
- EIF4G3 (eukaryotic translation initiation factor 4 gamma 3)
- DIS3 (DIS3 exosome endoribonuclease and 3'-5' exoribonuclease)
- ORC1 (origin recognition complex subunit 1)
- TARDBP (TAR DNA binding protein)
- NUDT11 (nudix hydrolase 11)
- SQLE (squalene epoxidase)
- CDC23 (cell division cycle 23)
- CXCL11 (C-X-C motif chemokine ligand 11)
- USP24 (ubiquitin specific peptidase 24)
- DFFB (DNA fragmentation factor subunit beta)
- DDX18 (DEAD-box helicase 18)
- BTN3A3 (butyrophilin subfamily 3 member A3)
- RB1CC1 (RB1 inducible coiled-coil 1)
- TYMS (thymidylate synthetase)
- ANK3 (ankyrin 3)
- B3GALNT1 (beta-1,3-N-acetylgalactosaminyltransferase 1 (Globoside blood group))
- ARHGAP12 (Rho GTPase activating protein 12)
- WWP1 (WW domain containing E3 ubiquitin protein ligase 1)
- HSPA8 (heat shock protein family A (Hsp70) member 8)
- CD44 (CD44 molecule (IN blood group))
- TRIM33 (tripartite motif containing 33)
- UNG (uracil DNA glycosylase)
- SLC35A3 (solute carrier family 35 member A3)
- PCNX4 (pecanex 4)
- ARL4C (ARF like GTPase 4C)
- DHFR (dihydrofolate reductase)
- ZNF45 (zinc finger protein 45)
- P2RY2 (purinergic receptor P2Y2)
- LMAN1 (lectin, mannose binding 1)
- CPD (carboxypeptidase D)
- TRAF5 (TNF receptor associated factor 5)
- RNMT (RNA guanine-7 methyltransferase)
- METAP2 (methionyl aminopeptidase 2)
- RO60 (Ro60, Y RNA binding protein)
- POP1 (POP1 ribonuclease P/MRP subunit)
- RAD54L (RAD54 like)
- SMARCA2 (SWI/SNF related BAF chromatin remodeling complex subunit ATPase 2)
- LMNB1 (lamin B1)
- PCNA (proliferating cell nuclear antigen)
- ITGB6 (integrin subunit beta 6)
- FDFT1 (farnesyl-diphosphate farnesyltransferase 1)
- MCM3 (minichromosome maintenance complex component 3)
- FKTN (fukutin)
- MID1 (midline 1)
- DHX9 (DExH-box helicase 9)
- CENPI (centromere protein I)
- CLASP2 (cytoplasmic linker associated protein 2)
- THOC1 (THO complex subunit 1)
- CAV1 (caveolin 1)
- DUT (deoxyuridine triphosphatase)
- BARD1 (BRCA1 associated RING domain 1)
- POLD3 (DNA polymerase delta 3, accessory subunit)
- TMEM97 (transmembrane protein 97)
- STAU2 (staufen double-stranded RNA binding protein 2)
- ZNF302 (zinc finger protein 302)
- CUL5 (cullin 5)
- POT1 (protection of telomeres 1)
- AP3B1 (adaptor related protein complex 3 subunit beta 1)
- MAT2A (methionine adenosyltransferase 2A)

Gene list: 15958547-SuppTable3
Study: PMID:15958547
Link: http://genesigdb.org/genesigdb/signaturedetail.jsp?signatureId=15958547-SuppTable3
